myo10
Homo sapiens, Harmonizome dataset GeneRIF Biological Term Annotations

myosin X. This gene encodes a member of the myosin superfamily. The protein represents an unconventional myosin; it should not be confused with the conventional non-muscle myosin-10 (MYH10). Unconventional myosins contain the basic domains of conventional myosins and are further distinguished from class members by their tail domains. This gene functions as an actin-based molecular motor and plays a role in integration of F-actin and microtubule cytoskeletons during meiosis. [provided by RefSeq, Dec 2011] (NCBI Entrez Gene Database, 4651)

Set type: biological term
Association: gene-biological term associations from literature-supported statements describing functions of genes
Measurement: association by literature curation

Genes (4):
- ADD1 (adducin 1)
- CALML3 (calmodulin like 3)
- MYO10 (myosin X)
- TP53 (tumor protein p53)
